# PMC10164992-Table 1.xlsx-Fusion Partners-EGFR EGFR

Organism: Homo sapiens
Source: Enrichr library Rummagene kinases
Set type: gene sets mined from supplementary tables of open-access papers
Resource: https://rummagene.com/

Genes (33):
- SUMF2 (sulfatase modifying factor 2)
- PLD5 (phospholipase D family member 5)
- MUS81 (MUS81 structure-specific endonuclease subunit)
- SFRP1 (secreted frizzled related protein 1)
- HOPX (HOP homeobox)
- SEL1L (SEL1L adaptor subunit of SYVN1 ubiquitin ligase)
- ABO (ABO, alpha 1-3-N-acetylgalactosaminyltransferase and alpha 1-3-galactosyltransferase)
- DIP2C (DIP2 acetate--CoA ligase C (putative))
- SYNRG (synergin gamma)
- ACER3 (alkaline ceramidase 3)
- SEMA3E (semaphorin 3E)
- NPSR1 (neuropeptide S receptor 1)
- KAT5 (lysine acetyltransferase 5)
- ABCA13 (ATP binding cassette subfamily A member 13)
- PSPH (phosphoserine phosphatase)
- GRB2 (growth factor receptor bound protein 2)
- LANCL2 (LanC like glutathione S-transferase 2)
- RAD51 (RAD51 recombinase)
- SEPTIN14 (septin 14)
- ERC1 (ELKS/RAB6-interacting/CAST family member 1)
- SEC61G (SEC61 translocon subunit gamma)
- GAB4 (GRB2 associated binding protein family member 4)
- VOPP1 (VOPP1 WW domain binding protein)
- LRP5 (LDL receptor related protein 5)
- XRCC5 (X-ray repair cross complementing 5)
- MYO3A (myosin IIIA)
- AKAP9 (A-kinase anchoring protein 9)
- ELMO1 (engulfment and cell motility 1)
- VSTM2A (V-set and transmembrane domain containing 2A)
- GAB2 (GRB2 associated binding protein 2)
- KITLG (KIT ligand)
- IGFBP2 (insulin like growth factor binding protein 2)
- GMPR2 (guanosine monophosphate reductase 2)

Study: PMC10164992
